Dimple chin
Homo sapiens, Human Phenotype Ontology gene annotations

A persistent midline depression of the skin over the fat pad of the chin.

Identifier: HP:0010751
Synonyms: Chin butt; Chin dent; Chin dimple; Chin skin dimple; Gelasin of chin; Indentation of chin
Parent terms: is a Abnormality of the chin

Genes with this phenotype in their diseases (20):
- PIK3R1 (phosphoinositide-3-kinase regulatory subunit 1): SHORT syndrome (OMIM:269880)
- TBX22 (T-box transcription factor 22): Abruzzo-Erickson syndrome (ORPHA:921, occasional)
- KDM6A (lysine demethylase 6A): Kabuki syndrome 1 (OMIM:147920, 1/1)
- SEMA3E (semaphorin 3E): CHARGE syndrome (ORPHA:138, frequent)
- CHD7 (chromodomain helicase DNA binding protein 7): CHARGE syndrome (ORPHA:138, frequent)
- CASP2 (caspase 2): intellectual developmental disorder, autosomal recessive 80, with variant lissencephaly (OMIM:620653, 1/3)
- EZH2 (enhancer of zeste 2 polycomb repressive complex 2 subunit): Weaver syndrome (OMIM:277590)
- MYH3 (myosin heavy chain 3): Freeman-Sheldon syndrome (ORPHA:2053, very frequent); Freeman-Sheldon syndrome (OMIM:193700)
- NALCN (sodium leak channel, non-selective): Freeman-Sheldon syndrome (ORPHA:2053, very frequent)
- TFAP2A (transcription factor AP-2 alpha): branchiooculofacial syndrome (OMIM:113620, 2/6)
- RUNX2 (RUNX family transcription factor 2): Cleidocranial dysplasia (ORPHA:1452, frequent)
- KMT2D (lysine methyltransferase 2D): Kabuki syndrome 1 (OMIM:147920, 1/1)
- CTU2 (cytosolic thiouridylase subunit 2): microcephaly, facial dysmorphism, renal agenesis, and ambiguous genitalia syndrome (OMIM:618142)
- TWIST2 (twist family bHLH transcription factor 2): Focal facial dermal dysplasia type III (ORPHA:1807, very frequent)
- PIEZO2 (piezo type mechanosensitive ion channel component 2): Arthrogryposis-oculomotor limitation-electroretinal anomalies syndrome (ORPHA:1154, very frequent)
- SPECC1L (sperm antigen with calponin homology and coiled-coil domains 1 like): SPECC1L-related hypertelorism syndrome (ORPHA:1519, occasional)
- KCNJ6 (potassium inwardly rectifying channel subfamily J member 6): Keppen-Lubinsky syndrome (ORPHA:435628, frequent)
- MED16 (mediator complex subunit 16): Guillouet-Gordon syndrome (OMIM:621220, 1/1)
- PIK3CA (phosphatidylinositol-4,5-bisphosphate 3-kinase catalytic subunit alpha): Hemifacial Myohyperplasia (OMIM:606773, 5/5)
- SMARCA2 (SWI/SNF related BAF chromatin remodeling complex subunit ATPase 2): blepharophimosis-impaired intellectual development syndrome (OMIM:619293, 6/14)
